GOBP_MRNA_MODIFICATION
Homo sapiens, MSigDB 2026.2.Hs, GO biological process

mRNA modification

Exact source: GO:0016556

Members (26):
A1CF, ADAR, ADARB1, ADARB2, APOBEC1, DKC1, FBL, FBLL1, HNRNPAB, METTL14, METTL3, NOP56, NOP58, PUS1, PUS3, PUS7, PUS7L, PUSL1, RPUSD2, RPUSD3, RPUSD4, SNU13, SYNCRIP, TRUB1, TRUB2,
WTAP
